Organism: Homo sapiens
Source: Enrichr library Rummagene signatures
Set type: gene sets mined from supplementary tables of open-access papers
Resource: https://rummagene.com/

Labelled down (18):
MTHFSD NAE1 DLAT ECHDC2 ATG7 UBA3 PPAT ACSF2 ETFA ACADS ACAD9 PDHX CPOX DGAT2 MCCC1 COX10 ACADL ACADM

Gene list: PMC3564263-msb201265-s8.xls-Down-regulated genes-Coenzyme Metabolism
Study: PMC3564263
